Ateles paniscus: curated Gene Ontology annotations
Source: UniProt-GOA
Evidence codes: ISS sequence or structural similarity

NADH dehydrogenase (ubiquinone) activity (molecular function, GO:0008137)
- MT-ND1 (NADH-ubiquinone oxidoreductase chain 1): enables, ISS

copper ion binding (molecular function, GO:0005507)
- PRNP (Major prion protein): enables, ISS

Golgi apparatus (cellular component, GO:0005794)
- PRNP: located in, ISS

membrane raft (cellular component, GO:0045121)
- PRNP: colocalizes with, ISS

mitochondrial inner membrane (cellular component, GO:0005743)
- MT-ND1: located in, ISS

plasma membrane (cellular component, GO:0005886)
- MC1R (Melanocyte-stimulating hormone receptor): located in, ISS
- PRNP: located in, ISS

mitochondrial electron transport, NADH to ubiquinone (biological process, GO:0006120)
- MT-ND1: involved in, ISS

mitochondrial respiratory chain complex I assembly (biological process, GO:0032981)
- MT-ND1: involved in, ISS
